GO term: tRNA-dihydrouridine47 synthase activity
Species: Arabidopsis thaliana
Database: Gene Ontology annotations
Description: Catalysis of the reaction: a 5,6-dihydrouracil47 in tRNA + NAD(P) = H+ + a uracil47 in tRNA + NAD(P)H.
Identifier: GO:0102265
Parent terms: is a tRNA dihydrouridine synthase activity
Aspect: molecular function
Evidence codes: IEA electronic annotation

Genes annotated directly (1):
- AT4G38890 (FMN-linked oxidoreductases superfamily protein): enables, IEA
